Organism: Homo sapiens
Source: Enrichr library Rummagene transcription factors
Set type: gene sets mined from supplementary tables of open-access papers
Resource: https://rummagene.com/

Genes (1155):
AAMDC, AASDH, ABCA5, ABCB10, ABCB7, ABCF2, ABCF2-H2BK1, ABHD11, ABHD16A, ABHD8, ABLIM1, ABTB2, ACIN1, ACO2, ACOT8, ACOX1, ACSBG1, ACTR1A, ACTRT3, ADAM28, ADAMTS16, ADAMTS19, ADAMTSL1, ADAR, ADD3,
ADGRL1, ADRA1A, AGO2, AGPAT4, AJAP1, AJUBA, AK3, AKIRIN1, AKIRIN2, AKT1S1, ALCAM, ALDH16A1, ALDH7A1, ALPL, AMOTL1, ANKHD1, ANKHD1-EIF4EBP3, ANKRD1, ANO8, ANP32A, ANP32B, ANP32CP, AP2A1, AP3B1, AP5M1,
APEX1, APH1A, APOBEC3B, APOBEC3D, APOBEC3F, APOBEC3G, APOBEC3H, APOBR, APP, AQP2, ARF3, ARF4, ARFGEF1, ARHGAP1, ARHGAP11A, ARHGEF17, ARID1B, ARID4B, ARID5B, ARIH1, ARL4D, ARL6, ARMC6, ARRDC3, ASB18,
ASIC4, ATAD2, ATF3, ATF4, ATF6, ATOH1, ATP5PB, ATP6V1G1, AUH, AVEN, B3GALT4, B4GALT6, BAMBI, BARHL2, BCAT1, BCKDHA, BCL9, BCLAF1, BDH1, BDH2, BHLHE22, BLZF1, BMAL2, BMP2, BMP5,
BMP7, BMPR2, BMX, BRINP3, BRIP1, BTF3L4, BTG1, BTK, BUB1B, BUB3, C1QA, C2CD2L, C4BPA, C5AR1, C8orf44-SGK3, CA14, CA2, CA4, CA8, CABLES1, CACHD1, CACNA1A, CACNA2D1, CALM2, CALR,
CAPRIN1, CAPZA2, CASP9, CAVIN3, CBX2, CBX3, CBX5, CBX8, CBY1, CCDC171, CCDC198, CCDC93, CCL2, CCN1, CCN2, CCND1, CD82, CD99L2, CDC14B, CDC14C, CDC42BPA, CDC45, CDC7, CDH2, CDH3,
CDH6, CDH9, CDK12, CDK14, CDK16, CDK17, CDK6, CDKAL1, CDX4, CDYL, CEP41, CEP85L, CEP89, CEP95, CER1, CETN3, CFAP20, CFL1, CHN2, CHRM5, CHRNA1, CHRNB3, CHRNE, CIAO2A, CISD1,
CLEC1B, CLIC4, CLN3, CLP1, CNOT8, CNOT9, COA7, COL12A1, COMMD3, COMMD7, COPB1, COPS7A, CPS1, CPT1A, CREB3L4, CREG2, CRIM1, CSAD, CSMD3, CSNK1E, CTH, CXCL5, CXCL6, CYB5R2, CYP1A1,
DACH1, DARS2, DAZ1, DAZ2, DAZ3, DAZ4, DAZL, DCAF11, DCAKD, DDA1, DDX17, DDX21, DDX39A, DDX5, DGAT2L6, DGLUCY, DHDDS, DHFR, DHFR2, DHRS3, DHX38, DIAPH3, DIDO1, DKK1, DKKL1,
DLL1, DLX1, DLX4, DLX5, DMRT1, DNAAF9, DNAJC16, DNAJC2, DNM2, DPAGT1, DPH6, DPP3, DPP9, DPPA2, DPPA4, DPYSL2, DPYSL3, DSCC1, DTNA, DUSP12, DUSP6, DVL2, E2F3, EAPP, ECPAS,
EEF2, EGLN3, EGR3, EIF3F, EIF4G2, ELAVL2, ELMOD1, ELP6, EMC9, EN1, ENPP2, ENSA, EOMES, EPHA1, EPHA4, EPM2AIP1, ERBB2, ERRFI1, ESX1, ETHE1, ETV5, EXOC5, EXOSC5, EXOSC9, EXPH5,
FAM124A, FAM13C, FAM168A, FAM180A, FAM204A, FAM76B, FANCC, FANCF, FARSA, FAXDC2, FBXL14, FBXL19, FBXO11, FBXO16, FBXO40, FBXW11, FEM1A, FERD3L, FEZ1, FEZF2, FGF1, FGF19, FGF2, FGF20, FGFR1,
FGFR2, FICD, FIP1L1, FKBP14, FKBP7, FLI1, FMC1, FMC1-LUC7L2, FMO4, FOXA2, FOXB1, FOXD3, FOXJ2, FOXL2, FOXN3, FOXO1, FOXP1, FRAT2, FRS2, FTL, FUS, FXYD5, FZD1, FZD10, FZD2,
FZD3, FZD7, G3BP1, GAD1, GAD2, GADD45G, GALNT3, GBF1, GBX2, GCM2, GCNT2, GDAP1, GEMIN7, GET3, GGA1, GGPS1, GINM1, GJA1, GK2, GLI3, GNA13, GNAI1, GNG10, GNPTAB, GPC6,
GPRC6A, GRAMD2B, GRAP2, GRHL2, GRID2, GRIN3A, GRK3, GRK6, GRM4, GSC, GSK3A, GSK3B, GSPT2, GTPBP3, GUCD1, GXYLT1, H1-1, H1-3, H1-5, H2AC12, H2AC18, H2AC19, H2AC20, H2AC21, H2AC25,
H2AC4, H2AC7, H2AC8, H2AJ, H2AX, H2BC11, H2BC13, H2BC26, H2BC5, H3-3A, H3-5, H3C13, H3C14, H3C15, H3C2, H4C1, H4C11, H4C12, H4C13, H4C14, H4C15, H4C16, H4C2, H4C3, H4C4,
H4C5, H4C6, H4C8, H4C9, HAND1, HAND2, HAS2, HBE1, HBG1, HBG2, HBP1, HDAC2, HDAC9, HECTD2, HELLS, HEPH, HESX1, HEXIM2, HHAT, HHEX, HIF1AN, HIKESHI, HLTF, HMBOX1, HMCN1,
HMG20A, HMOX1, HNRNPA1, HNRNPA1L2, HNRNPA1L3, HNRNPA2B1, HNRNPC, HNRNPCL1, HNRNPCL2, HNRNPCL4, HNRNPK, HNRNPL, HNRNPUL1, HOXA1, HOXB1, HOXB13, HOXB3, HOXC4, HOXD13, HPSE2, HSCB, HSD17B12, HSP90AB1, HSP90AB3P, HSP90B1,
HSP90B2P, HSPA13, HUWE1, ICMT, ID1, IDH3G, IER5L, IFIH1, IGF2BP1, IGF2BP3, IGFBP2, IK, IL12A, IL2RG, ILF2, ILF3, ING4, INHA, INHBA, INO80C, INSM1, INTS9, IQSEC2, IRX2, ISL1,
ITIH6, ITPRIP, IWS1, JADE1, JARID2, JPT1, JUP, KANK1, KAT6A, KATNAL2, KATNBL1, KCNH5, KCNH8, KCNJ1, KCNJ6, KCNMB2, KCNMB4, KCNN2, KCNN3, KDM3A, KDR, KIAA0319L, KIAA0586, KIAA1143, KIF11,
KIF13A, KIF15, KIF16B, KIF20B, KIF26A, KIF2C, KIFBP, KITLG, KLF17, KLF5, KLHL13, KLHL41, KLHL5, KNTC1, KPNA3, KRT12, KRTAP13-2, KRTAP13-4, LAMA4, LAMTOR2, LARGE1, LARP7, LASP1, LBP, LBX1,
LCA5, LEFTY1, LEFTY2, LENG9, LETM2, LGI1, LHFPL1, LHPP, LHX2, LHX5, LHX8, LIAS, LIM2, LINGO1, LMO3, LONRF3, LOXL2, LRAT, LRFN3, LRP2, LRRC2, LRRN1, LRRTM3, LSG1, LSM3,
LSM4, LTBR, LY6G6F, LY96, LYPD1, LYSMD1, LZTS2, MAB21L1, MAGED2, MAN2C1, MAP3K11, MAP3K12, MAPRE2, MAST1, MAT2B, MCTS1, MDC1, ME3, MED12, MED17, MED25, MEIS1, MEX3C, MGAT3, MINDY2,
MKKS, MLH1, MLLT10, MMP10, MMP16, MNDA, MNX1, MOBP, MORF4L1, MORF4L2, MOSPD3, MPND, MPP4, MRO, MRPL15, MRPL43, MRPL47, MRPS11, MRPS18B, MRPS23, MRPS27, MRPS31, MSC, MSL3, MTF2,
MTM1, MTSS1, MUS81, MYF5, MYL11, MYNN, MYO9A, NAA30, NAA38, NAALAD2, NANOG, NANOGP1, NANOGP8, NBR1, NCBP1, NCDN, NCOA1, NDUFA11, NDUFA2, NDUFB5, NDUFB8, NEBL, NECTIN1, NEDD4L, NEDD9,
NELL1, NEMF, NEUROG1, NEUROG2, NFE2, NFE2L3, NFIA, NFIX, NFYA, NIP7, NIT1, NKIRAS1, NKTR, NKX2-1, NKX2-2, NKX2-3, NME7, NMU, NOC3L, NOL4, NOL6, NOTCH1, NPAS3, NPR1, NPY2R,
NR2E1, NR4A2, NR4A3, NR6A1, NRL, NSD3, NSUN3, NUCKS1, NUDT4, NUFIP2, NUP160, NUSAP1, OARD1, OAZ2, OBI1, OBSL1, ODF2L, OGA, OGT, OIP5, OLFM2, OLFML2A, OLFML3, OLIG3, ONECUT1,
OR51I2, OR5AR1, ORC1, ORC6, OSBPL1A, OSGEP, OSR2, OTP, OTX1, OXA1L, PAK1, PARG, PAX2, PAX6, PAXBP1, PCBP1, PCDH12, PCDH17, PCDH8, PCF11, PCNX3, PCSK5, PCYT1B, PDCL, PDE10A,
PDF, PDPN, PDX1, PDZK1IP1, PDZRN4, PER2, PEX13, PEX5L, PGAP3, PGM2L1, PHAX, PHF23, PHF5A, PHF8, PIF1, PIGN, PIH1D1, PIK3R3, PIN4, PIP4P1, PIP5K1C, PIPOX, PITX2, PITX3, PLEK,
PLEKHA3, PLEKHA4, PLEKHA8, PLEKHA8P1, PLEKHG3, PLIN2, PLPP1, PLPP5, PNISR, PNMA1, POLDIP3, POLE3, POLR3E, POLR3G, POM121, POM121B, POM121C, POU2F1, POU3F4, POU5F1, POU5F1B, PPM1B, PPP1R10, PPP1R11, PPP1R12B,
PPP1R14D, PPP1R15A, PPP1R17, PPP1R2, PPP1R2B, PPP1R2P1, PPP2R1A, PPP2R1B, PPP2R3A, PPP2R3C, PPP2R5C, PRCC, PRDM14, PRDX1, PREX2, PRICKLE3, PRKAR1A, PRKRIP1, PRNP, PRORP, PROX1, PRPF19, PRPF38A, PRPSAP1, PRR11,
PRSS8, PSEN2, PSMB1, PSMC2, PSMG2, PTCD2, PTCH1, PTF1A, PTGR3, PTHLH, PTN, PTPN2, PTPN3, PUM1, PWP1, PYGM, PYHIN1, RAB15, RAB17, RAB25, RAB30, RAB3GAP2, RAB4B, RAB5A, RAD23A,
RAD54B, RANBP10, RASA1, RASGRF2, RASIP1, RASL11B, RAX, RBAK, RBBP9, RBM22, RBM39, RBPMS, RCOR3, RDH10, RDH11, RELCH, RESF1, REST, RETREG3, RFX1, RFX4, RGCC, RGS10, RGS4, RGSL1,
RHCE, RHD, RIC8B, RIF1, RIPK1, RIPOR3, RMI1, RNASE6, RNF14, RNF144A, RNF24, RNF31, ROR1, RORB, RPL15, RPL30, RPL36A, RPL7, RPL9, RPLP1, RPRM, RPS18, RPS26, RPS26P11, RPS29,
RPS3A, RRAGD, RRAS, RRN3, RRN3P2, RRS1, RSF1, RSRC2, RTBDN, RTN2, RTP4, RXRG, SALL1, SAP30, SASH1, SAT1, SAV1, SC5D, SCAF1, SCAF4, SCG3, SCN3A, SCNM1, SCNN1A, SDCCAG8,
SDE2, SDHD, SEMA3A, SEMA6A, SENP2, SENP8, SEPTIN6, SERPINA1, SERPINB3, SERPINB4, SESN3, SET, SETSIP, SF3B5, SFPQ, SFRP1, SFRP2, SFXN1, SGK3, SGMS1, SGTA, SH3GL3, SHC3, SHC4, SHROOM3,
SINHCAF, SIX2, SIX3, SKA2, SKIL, SLC10A2, SLC15A2, SLC16A6, SLC17A6, SLC24A2, SLC24A3, SLC25A18, SLC2A12, SLC30A1, SLC38A2, SLC39A1, SLC3A2, SLC44A1, SLC60A2, SLC7A11, SLC7A5, SLC9A2, SLC9A9, SLCO5A1, SLITRK5,
SMAD3, SMARCAD1, SMG7, SMIM3, SNAPC1, SNAPC3, SNRPA, SNRPD3, SNRPN, SNURF, SNX1, SOCS3, SORT1, SOX2, SOX5, SP2, SP4, SPAG6, SPAG9, SPATA16, SPCS2, SPIC, SPIRE1, SPRED1, SRRM4,
SRSF4, SRSF7, SSBP3, SSR4, SSTR1, SSX1, SSX2, SSX2B, SSX3, SSX4, SSX4B, SSX5, SSX6P, SSX7, SSX8P, SSX9P, ST3GAL2, ST6GAL2, STAP2, STARD10, STAT3, STC1, STEAP2, STRA6, STXBP2,
SUFU, SUGP2, SULF1, SUSD6, SYNPR, TAF12, TAF15, TAL1, TALDO1, TARBP2, TBC1D10B, TBC1D17, TBL1XR1, TBP, TBX5, TCAF1, TCF7L1, TCF7L2, TDRP, TEAD2, TESK2, TFAP2C, TGIF2, THBS2, THEM4,
THOP1, TIA1, TIAL1, TIMM23, TIMM23B, TIMM8B, TIMM9, TIMP4, TIPIN, TJP3, TLE1, TLE2, TLE3, TMC1, TMEM108, TMEM109, TMEM123, TMEM160, TMEM170A, TMEM245, TMEM63A, TMSB10, TNC, TNFAIP2, TNFAIP6,
TNRC6A, TOP2A, TPM3, TPTEP2-CSNK1E, TRA2A, TRAM1L1, TRIM16, TRIM16L, TRIM24, TRIR, TRIT1, TRPC4AP, TRPM3, TSC22D1, TSHZ1, TSKS, TSLIG3A, TSNAXIP1, TSTD2, TTC12, TTF2, TUBB, TUBG1, TXNDC12, TXNL4B,
TXNRD1, UBALD2, UBC, UBE2C, UBE2D3, UBE2T, UBE2W, UBOX5, UBP1, UBQLN4, UBR1, UBR5, UFD1, UFM1, UGT2B10, UGT2B11, UGT2B15, UGT2B17, UGT2B28, UGT2B4, UGT2B7, UGT8, UIMC1, UQCR10, URM1,
USO1, USP25, USP37, USP44, USP49, USP7, VASH2, VASP, VAT1, VCAN, VCPKMT, VIM, VN1R2, VN1R3, VPS35, VPS52, VRTN, VWA5A, WBP11, WDFY2, WDR36, WDR49, WDR77, WDR81, WHRN,
WWTR1, XAB2, XCL1, XCL2, XK, XPC, XRRA1, YAF2, YJU2, YPEL4, ZBED3, ZC4H2, ZCCHC14, ZCCHC3, ZCRB1, ZDHHC14, ZEB2, ZFHX3, ZFP36L1, ZFYVE19, ZIC1, ZIC2, ZIC3, ZIC4, ZIC5,
ZIK1, ZNF160, ZNF180, ZNF184, ZNF217, ZNF281, ZNF286A, ZNF286B, ZNF296, ZNF335, ZNF347, ZNF408, ZNF418, ZNF428, ZNF486, ZNF506, ZNF516, ZNF566, ZNF569, ZNF575, ZNF646, ZNF664, ZNF665, ZNF668, ZNF679,
ZNF722, ZNF735, ZNF770, ZSCAN2, ZSWIM3

Gene set: PMC4149371-pone.0105180.s010.xls-SOX2-GENE SOX2
Study: PMC4149371
